microRNA set: positive regulation of dense core granule biogenesis (GO:2000707)
Species: Mus musculus
Database: miEAA, GO Annotations indirect mature

microRNAs (12):
- mmu-miR-297b-3p
- mmu-miR-3086-3p
- mmu-miR-362-5p
- mmu-miR-466a-3p
- mmu-miR-466d-3p
- mmu-miR-466e-3p
- mmu-miR-466n-3p
- mmu-miR-467g
- mmu-miR-669f-3p
- mmu-miR-669m-3p
- mmu-miR-741-3p
- mmu-miR-7b-5p
